Gene set: zf-C4
Species: Caenorhabditis elegans
Database: WormEnrichr library Pfam Domains 2019
Set type: genes whose proteins contain a domain or belong to a family

Genes (90):
nhr-98, nhr-9, nhr-174, nhr-5, nhr-67, nhr-217, nhr-77, nhr-164, nhr-55, nhr-64, nhr-124, nhr-48, nhr-97, nhr-65, nhr-85, nhr-35, nhr-86, nhr-13, nhr-41, nhr-25, nhr-22, nhr-106, nhr-52, nhr-19, nhr-153,
nhr-71, nhr-136, nhr-62, nhr-213, nhr-199, nhr-150, nhr-197, nhr-79, nhr-18, nhr-91, nhr-167, nhr-133, nhr-268, nhr-14, nhr-4, hizr-1, nhr-47, nhr-1, nhr-103, nhr-10, nhr-121, odr-7, nhr-69, nhr-57, nhr-28,
nhr-100, nhr-89, nhr-6, nhr-51, nhr-108, nhr-218, nhr-7, nhr-3, nhr-42, nhr-130, nhr-20, nhr-60, nhr-134, nhr-75, nhr-8, nhr-90, nhr-54, nhr-2, nhr-11, nhr-125, nhr-16, daf-12, nhr-59, nhr-96, nhr-44,
nhr-115, nhr-61, nhr-154, nhr-40, nhr-12, nhr-31, nhr-111, nhr-53, nhr-23, nhr-49, nhr-169, nhr-127, unc-55, sex-1, nhr-34
